# positive regulation of transcription of Notch receptor target (GO:0007221)

Organism: Mus musculus
Source: miEAA, GO Annotations indirect mature

microRNAs (21):
mmu-miR-146a-3p mmu-miR-34c-5p mmu-miR-190a-5p mmu-miR-146b-5p mmu-miR-466c-3p mmu-miR-380-3p mmu-miR-340-5p mmu-miR-324-3p mmu-miR-466b-3p mmu-miR-34a-3p mmu-miR-19b-3p mmu-miR-466p-3p mmu-miR-133a-5p mmu-miR-139-5p mmu-miR-26a-5p mmu-miR-34b-5p mmu-miR-3095-5p mmu-miR-323-3p mmu-miR-34a-5p mmu-miR-146a-5p mmu-miR-208a-5p
